RUFY3 (Homo sapiens): relations recorded in curated interaction databases

RUFY3 interacts with ABI3 (IntAct/BioGRID) [PMID 32296183]; ADAMTS12 (IntAct/BioGRID) [PMID 28514442]; APP (BioGRID) [PMID 21832049]; ARL8A (BioGRID) [PMID 35844135]; ARL8B (BioGRID) [PMID 35844135, 36282215]; ASB8 (IntAct/BioGRID) [PMID 28514442]; BACE2 (BioGRID) [PMID 33961781]; BRCA2 (BioGRID) [PMID 27433848]; CAPN3 (IntAct/BioGRID) [PMID 32296183]; CEP63 (IntAct) [PMID 35709258]; CFTR (IntAct) [PMID 36012204]; CHIA (IntAct/BioGRID) [PMID 28514442]; CTTNBP2NL (IntAct/BioGRID) [PMID 24255178]; CUL3 (BioGRID) [PMID 35563538]; DCAF15 (IntAct/BioGRID) [PMID 26186194, 28514442]; DHX33 (BioGRID) [PMID 33961781]; DISC1 (IntAct) [PMID 31413325]; DSCAM (IntAct) [PMID 35914814]; GANAB (IntAct/BioGRID) [PMID 28514442]; GLT1D1 (IntAct/BioGRID) [PMID 28514442, 33961781]; IFITM3 (BioGRID) [PMID 34709727]; INSYN1 (BioGRID) [PMID 33961781]; KIF18B (BioGRID) [PMID 33961781]; KRT19 (BioGRID) [PMID 34079125]; KRT222 (BioGRID) [PMID 33961781].
RUFY3 interacts with KRT37 (BioGRID) [PMID 33961781]; LAMP2 (BioGRID) [PMID 34079125]; LAMP3 (BioGRID) [PMID 34079125]; LAMTOR1 (BioGRID) [PMID 34079125]; MAPT (IntAct) [PMID 35063084]; MELK (BioGRID) [PMID 33961781]; MTG2 (BioGRID) [PMID 33961781]; NGB (BioGRID) [PMID 31405213]; NTRK1 (BioGRID) [PMID 25921289]; PDE7B (BioGRID) [PMID 33961781]; PRUNE1 (BioGRID) [PMID 33961781]; RAB2A (BioGRID) [PMID 34079125]; RAB33A (IntAct/BioGRID) [PMID 32296183]; RAB7A (BioGRID) [PMID 34432599]; RAB9A (IntAct/BioGRID) [PMID 29568061, 34079125]; RHOQ (BioGRID) [PMID 31871319]; RUFY1 (IntAct/BioGRID) [PMID 28514442, 33961781, 36282215]; RUFY2 (IntAct/BioGRID) [PMID 28514442, 33961781]; SMARCA2 (IntAct/BioGRID) [PMID 30021884]; SNCA (BioGRID) [PMID 36634849]; TRIM67 (BioGRID) [PMID 36215168]; TRIM8 (BioGRID) [PMID 33961781]; TRMT9B (IntAct/BioGRID) [PMID 26186194, 28514442, 33961781]; UNC119 (IntAct/BioGRID/HPRD) [PMID 16169070].